Organism: Caenorhabditis elegans
Source: TargetScan Worm 6.2
Method: predicted from conserved seed matches in 3' UTRs; 8mer sites are usually the strongest, then 7mer-m8 and 7mer-A1

Predicted targets with a conserved site (15):
- alg-5 (Protein argonaute-2)
- C17H12.2 (Mab-21 domain-containing protein)
- C34H4.2 (CUB_2 domain-containing protein)
- fil-2 (Lipase)
- gon-2 (LSDAT_euk domain-containing protein;Transient receptor potential channel)
- laf-1 (ATP-dependent RNA helicase laf-1)
- lag-1 (Suppressor of hairless protein homolog)
- mnk-1 (MAP kinase-interacting serine/threonine-protein kinase mnk-1)
- pdi-2 (Protein disulfide-isomerase 2)
- perm-3 (ER membrane protein complex subunit 4)
- R10H1.1 (uncharacterized protein)
- swan-1 (WD_REPEATS_REGION domain-containing protein)
- tag-321 (Transmembrane protein 65)
- ttr-28 (Transthyretin-like family protein)
- W09D6.1 (AMP-dependent synthetase/ligase domain-containing protein)

microRNA family (representative): cel-miR-791-5p
